# dicarboxylic acid biosynthetic process (GO:0043650)

Organism: Saccharomyces cerevisiae
Source: YeastEnrichr library GO Biological Process 2018
Set type: genes annotated to a Gene Ontology biological process

Genes (19):
- IDH1 (isocitrate dehydrogenase (NAD(+)) IDH1)
- IDP1 (isocitrate dehydrogenase (NADP(+)) IDP1)
- ABZ2 (aminodeoxychorismate lyase ABZ2)
- MIS1 (trifunctional formate-tetrahydrofolate ligase/methenyltetrahydrofolate cyclohydrolase/methylenetetrahydrofolate dehydrogenase MIS1)
- GDH1 (glutamate dehydrogenase (NADP(+)) GDH1)
- CIT1 (citrate (Si)-synthase CIT1)
- ARO1 (pentafunctional protein ARO1p)
- AAT2 (aspartate transaminase AAT2)
- PUT1 (proline dehydrogenase)
- MEU1 (S-methyl-5-thioadenosine phosphorylase)
- CIT2 (citrate (Si)-synthase CIT2)
- ARO3 (3-deoxy-7-phosphoheptulonate synthase ARO3)
- GDH3 (glutamate dehydrogenase (NADP(+)) GDH3)
- PUT2 (1-pyrroline-5-carboxylate dehydrogenase)
- ARO4 (3-deoxy-7-phosphoheptulonate synthase ARO4)
- ADE3 (trifunctional formate-tetrahydrofolate ligase/methenyltetrahydrofolate cyclohydrolase/methylenetetrahydrofolate dehydrogenase ADE3)
- GLT1 (glutamate synthase (NADH))
- IDH2 (isocitrate dehydrogenase (NAD(+)) IDH2)
- ARO2 (bifunctional chorismate synthase/riboflavin reductase)
